Compound: MEMANTINE
Species: Homo sapiens
Database: Probes & Drugs

Targets (40):
- ACHE (acetylcholinesterase (Yt blood group)): biochemical pActivity 6.11; cellular pActivity 8.31
- ADRB3 (adrenoceptor beta 3): biochemical pActivity 4.7
- AMPC: biochemical pActivity 5.05
- CHRNA3 (cholinergic receptor nicotinic alpha 3 subunit): cellular pActivity 5.22
- CHRNA6 (cholinergic receptor nicotinic alpha 6 subunit): cellular pActivity 5.22
- CHRNA7 (cholinergic receptor nicotinic alpha 7 subunit): antagonist
- CHRNB4 (cholinergic receptor nicotinic beta 4 subunit): cellular pActivity 5.22
- DRD2 (dopamine receptor D2): agonist, antagonist
- ESR1 (estrogen receptor 1): biochemical pActivity 5.8
- GABRA1 (gamma-aminobutyric acid type A receptor subunit alpha1): binding agent
- GABRA2 (gamma-aminobutyric acid type A receptor subunit alpha2): binding agent
- GABRA3 (gamma-aminobutyric acid type A receptor subunit alpha3): binding agent
- GABRA4 (gamma-aminobutyric acid type A receptor subunit alpha4): binding agent
- GABRA5 (gamma-aminobutyric acid type A receptor subunit alpha5): binding agent
- GABRA6 (gamma-aminobutyric acid type A receptor subunit alpha6): binding agent
- GABRB1 (gamma-aminobutyric acid type A receptor subunit beta1): binding agent
- GABRB2 (gamma-aminobutyric acid type A receptor subunit beta2): binding agent
- GABRB3 (gamma-aminobutyric acid type A receptor subunit beta3): binding agent
- GABRD (gamma-aminobutyric acid type A receptor subunit delta): binding agent
- GABRE (gamma-aminobutyric acid type A receptor subunit epsilon): binding agent
- GABRG1 (gamma-aminobutyric acid type A receptor subunit gamma1): binding agent
- GABRG2 (gamma-aminobutyric acid type A receptor subunit gamma2): binding agent
- GABRG3 (gamma-aminobutyric acid type A receptor subunit gamma3): binding agent
- GABRP (gamma-aminobutyric acid type A receptor subunit pi): binding agent
- GABRQ (gamma-aminobutyric acid type A receptor subunit theta): binding agent
- GRIN1 (glutamate ionotropic receptor NMDA type subunit 1): negative allosteric modulator, antagonist; biochemical pActivity 6.27; cellular pActivity 5.04; drug target
- GRIN2A (glutamate ionotropic receptor NMDA type subunit 2A): negative allosteric modulator, antagonist; biochemical pActivity 6.27; cellular pActivity 5.04; drug target
- GRIN2B (glutamate ionotropic receptor NMDA type subunit 2B): negative allosteric modulator, antagonist; biochemical pActivity 6.27; cellular pActivity 5.04; drug target
- GRIN2C (glutamate ionotropic receptor NMDA type subunit 2C): negative allosteric modulator, antagonist; biochemical pActivity 6.27; cellular pActivity 5.04; drug target
- GRIN2D (glutamate ionotropic receptor NMDA type subunit 2D): negative allosteric modulator, antagonist; biochemical pActivity 6.27; cellular pActivity 5.04; drug target
- GRIN3A (glutamate ionotropic receptor NMDA type subunit 3A): negative allosteric modulator, antagonist; biochemical pActivity 6.27; cellular pActivity 5.04; drug target
- GRIN3B (glutamate ionotropic receptor NMDA type subunit 3B): negative allosteric modulator, antagonist; biochemical pActivity 6.27; cellular pActivity 5.04; drug target
- HTR3A (5-hydroxytryptamine receptor 3A): antagonist
- HTT (huntingtin): biochemical pActivity 4.45
- LMNA (lamin A/C): biochemical pActivity 6.76
- MTOR (mechanistic target of rapamycin kinase): cellular pActivity 5.18
- NPSR1 (neuropeptide S receptor 1): biochemical pActivity 5.3
- OPRK1 (opioid receptor kappa 1): biochemical pActivity 4.82
- PMP22 (peripheral myelin protein 22): biochemical pActivity 4.07
- SLC22A1 (solute carrier family 22 member 1): cellular pActivity 4.57
